Developmental Academic Disorder
Homo sapiens, DisGeNET, all sources

UMLS: C1330966
Class: Finding

Score 0.3 or more (29):
- ACHE (acetylcholinesterase (Yt blood group))
- APOD (apolipoprotein D)
- APP (amyloid beta precursor protein)
- BCL2 (BCL2 apoptosis regulator)
- GRIA1 (glutamate ionotropic receptor AMPA type subunit 1)
- HMOX1 (heme oxygenase 1)
- HTR1A (5-hydroxytryptamine receptor 1A)
- HTR7 (5-hydroxytryptamine receptor 7)
- IL1B (interleukin 1 beta)
- IL1RN (interleukin 1 receptor antagonist)
- MAPT (microtubule associated protein tau)
- MECP2 (methyl-CpG binding protein 2)
- NF1 (neurofibromin 1)
- PRKN (parkin RBR E3 ubiquitin protein ligase)
- PDE1B (phosphodiesterase 1B)
- PNOC (prepronociceptin)
- POR (cytochrome p450 oxidoreductase)
- PSEN1 (presenilin 1)
- SYP (synaptophysin)
- TH (tyrosine hydroxylase)
- TLR4 (toll like receptor 4)
- TRH (thyrotropin releasing hormone)
- VEGFA (vascular endothelial growth factor A)
- KL (klotho)
- SIGMAR1 (sigma receptor chaperone 1)
- MICU1 (mitochondrial calcium uptake 1)
- SLC17A7 (solute carrier family 17 member 7)
- SLC17A6 (solute carrier family 17 member 6)
- CAMKMT (calmodulin-lysine N-methyltransferase)
